Transcription factor: PRR12 (proline rich 12)
Species: Homo sapiens
Database: ChEA3 tissue library, brain
Content: genes co-expressed with the factor in samples of this tissue

Co-expressed genes (300):
PRRC2A, ATN1, CIC, SBF1, SCAF1, NLGN2, SREBF2, LMTK3, APC2, GNB1, MAPK8IP3, DAB2IP, NRXN2, MTCL2, ADGRL1, ACAP3, MEGF8, GDI1, LENG8, PKD1P1, NISCH, CLIP2, PRR36, MTSS2, NYAP1,
MINK1, PIP5K1C, ZC3H7B, CEP170B, POLR2A, CACNG7, GRK2, RAI1, KLC2, INTS1, ANAPC2, BRSK1, GRIK5, FASN, SNRNP70, TAOK2, KIF1A, CLSTN3, CTIF, SKI, PKD1, PDZD4, GNAS, NUMA1, RP11-958N24.1,
ARHGAP33, NCOR2, FKBP8, DLG4, PPP1R9B, LRRC4B, EVI5L, ATP1A3, TMEM259, TNPO2, CELF3, SPTBN2, RUSF1, CADM4, NEURL4, CLSTN1, MAST1, FAM131B, MGRN1, GSK3A, CAMSAP3, L1CAM, BTBD2, PPFIA3, GGT7,
CELSR3, MLLT6, IGLON5, SYNGAP1, IRF2BP1, RUSC2, TMEM151B, SAMD14, LRP1, MAZ, ZNF865, PITPNM1, TESK1, SLC9A3, TMEM132A, ADGRB2, EEF1A2, SGSM2, ARHGEF17, SEPTIN3, ABCA3, SHANK1, KMT2D, TLE5, PRKCSH,
WNK2, MAP3K10, ARHGAP23, PACS1, PPP2R5B, MCF2L, KCNC3, SCRT1, CELSR2, GRINA, SRRM2, KIFC2, AJM1, HDAC5, SLC22A17, MPRIP, ATP2A2, ATXN2L, SLC8A2, GIT1, AP2A1, PRRC2B, PNPLA6, PRRT2, TSSK5P,
GNAO1, MAPT, TTBK1, SIN3B, TTYH3, ZMIZ2, DMPK, TNXB, ADD1, DUSP8, CLIP3, JPH4, MAPK8IP1, IQSEC3, SRCIN1, USP20, USF2, AP2B1, CLPTM1, NFIX, ATXN7L3, RP11-1212A22.1, PLEKHG5, PPP1R12C, DNAJB2,
GPSM1, UBA1, CDC42BPB, BAG6, ARHGEF2, TOM1L2, IQSEC1, SCAMP5, OBSCN, B4GALNT4, KCNQ2, AGAP3, PALM, AC255361.1, SPEG, KNDC1, TMEM63C, DNAJC5, SEPTIN5, CHERP, APLP1, DIRAS1, MAP4, SV2A, CAMTA2,
UPF1, APBB1, MGAT3, RP5-1187M17.10, PRKACA, HID1, CRTC1, PIP4K2B, HCN2, IDUA, RP11-5A19.5, STRN4, MAPRE3, CNTNAP1, TNK2, SUN2, MEF2D, HDAC10, PSAP, GPR162, ATP13A2, SPOCK2, STX1B, LLGL1, PLXNB2,
ARHGEF25, DCTN1, TMEM240, MAPK8IP2, FBXL19, NFE2L1, PTPRS, MIB2, BEGAIN, PLD3, ABLIM3, MADD, ATP1A1, PLEKHM2, KIF3C, ZSWIM8, SYMPK, PLCH2, ZBTB4, CIZ1, GABBR1, SEZ6L2, PODXL2, THRA, TNRC18,
U2AF2, ULK1, JPH3, TBC1D9B, CNTFR, TRIM3, RAPGEF1, PLXNB1, PPP6R1, RIPOR1, CADM3, DNM1, PACS2, FBXO41, RIMS4, ADAM11, PPFIA4, IQSEC2, DVL1, TMEM94, SYNGR1, ARFGAP1, ZER1, FAM168A, ENO2,
SYT7, STXBP1, BRSK2, GIGYF1, CASKIN1, TUBGCP6, WASH5P, ZNF358, CDH22, STMN3, PLPPR2, TUBB4A, FBRS, ASPNAT, SLC32A1, TBKBP1, ARHGDIA, RAB11FIP3, LHFPL4, AC138969.4, IGSF8, SRCAP, NPIPA1, TLE2, TMEM59L,
AGAP1, ABTB1, CYP26B1, APP, UNC5A, SEMA6C, DDX17, SH3GLB2, FZR1, MAPKBP1, EVL, EEF2, PLEC, DGKZ, ABCA2, KCNC1, NDRG4, B3GAT1, BSN, SLC12A5, SF3A2, BSG, DGCR2, WBP2, HECTD4
